# normal Arp2/3 complex-mediated actin nucleation

Organism: Schizosaccharomyces pombe
Source: PomBase single-locus phenotype annotations

A cellular process phenotype observed in the vegetative growth phase of the life cycle in which actin monomers associate to form a new branch on the side of an existing actin filament, mediated by the Arp2/3 protein complex, is normal (i.e. indistinguishable from wild type).

Genes whose perturbation gives this phenotype (1):
- arc5 (ARP2/3 actin-organizing complex subunit Arc5): arc5deltaN (partial_amino_acid_deletion, Not assayed or wild type, Other) PMID:18640983

Identifier: FYPO:0007061
Synonyms: normal actin filament branch nucleation; normal Arp2/3 complex-mediated actin filament nucleation; normal Arp2/3 complex-mediated actin nucleation during vegetative growth; normal branched actin filament nucleation
Parent terms: is a normal actin cytoskeleton organization
